Organism: Homo sapiens
Source: Harmonizome
SNP-phenotype associations curated by ClinVar users from various sources

PRSS56 (Microphthalmia, isolated 6)
APOA1, B2M, FGA, LYZ (Familial visceral amyloidosis, Ostertag type)
AIRE (AUTOIMMUNE POLYENDOCRINOPATHY SYNDROME, TYPE I)
COL1A1, COL1A2 (Osteogenesis imperfecta, recessive perinatal lethal)
FUZ, VANGL1, VANGL2 (Neural tube defect)
NFU1 (Multiple mitochondrial dysfunctions syndrome 1)
VKORC1 (Vitamin k-dependent clotting factors, combined deficiency of, 2)
ENPP1 (Cole disease)
MCPH1 (Primary autosomal recessive microcephaly 1)
GHRHR (Isolated growth hormone deficiency type 1B)
CCDC127, SDHA (Leigh syndrome due to mitochondrial complex II deficiency)
FGFR2 (Crouzon syndrome; A craniosynostosis that involves premature fusion of certain skull bones. This early fusion prevents the skull from growing normally and affects the shape of the head and face. The disease is associated with mutations in the FGFR2 gene. (Human Disease Ontology, DOID_2339))
ADAR (Symmetrical dyschromatosis of extremities)
CES1 (Carboxylesterase 1 deficiency)
OTC (Ornithine carbamoyltransferase deficiency; An urea cycle disorder that involves a mutated and ineffective form of the enzyme ornithine transcarbamylase. (Human Disease Ontology, DOID_9271))
AKT1 (Cowden disease 6)
LRP5 (Worth disease)
PDE6D (Joubert syndrome 22)
HOXD13 (Syndactyly type 5; Syndactyly type 5 (SD5) is a very rare congenital limb malformation characterized by postaxial syndactyly of hands and feet, associated with metacarpal and metatarsal fusion of fourth and fifth digits. (Orphanet Rare Disease Ontology, Orphanet_93406))
IL1RAPL1 (X-linked mental retardation 21)
SOX18 (Hypotrichosis-lymphedema-telangiectasia syndrome)
MEN1 (Multiple endocrine neoplasia, type 1; An autosomal dominant disease that has_material_basis_in a mutation in the MEN1 tumor suppressor gene and is characterized by over active endocrine glands frequently involving tumors of the parathyroid glands, the pituitary gland, and the pancreas. (Human Disease Ontology, DOID_10017))
SKIC3 (Trichohepatoenteric syndrome; Syndromic diarrhea (SD), or tricho-hepato-enteric syndrome (THE), is a severe congenital enteropathy manifesting as intractable diarrhea in the first month of life with failure to thrive and associated with facial dysmorphism, hair abnormalities, and, in some cases, immune disorders and intrauterine growth restriction. (Orphanet Rare Disease Ontology, Orphanet_84064))
PIP5K1C (Lethal congenital contractural syndrome 3)
CRB1 (Leber congenital amaurosis 8)
COL11A1 (Stickler syndrome, type 2)
TCF4 (Pitt-Hopkins syndrome; Pitt-Hopkins syndrome (PHS) is characterized by the association of intellectual deficit, characteristic facial dysmorphism and problems of abnormal and irregular breathing. (Orphanet Rare Disease Ontology, Orphanet_2896))
RRM2B (RRM2B-related mitochondrial disease)
H6PD (Deficiency of (R)-20-hydroxysteroid dehydrogenase)
RAG1 (Alpha/beta T-cell lymphopenia with gamma/delta T-cell expansion, severe cytomegalovirus infection, and autoimmunity)

Collection: ClinVar Gene-Phenotype Associations
